Gene list: hsa-miR-146b-3p
Species: Homo sapiens
Database: Harmonizome dataset TargetScan Predicted Nonconserved microRNA Targets
Link: http://www.targetscan.org/cgi-bin/targetscan/vert_70/targetscan.cgi?mirg=hsa-miR-146b-3p
Set type: microRNA
Association: target gene-microRNA associations predicted using nonconserved miRNA seed sequences
Measurement: association by computational motif search

Genes (469):
FAHD1, OPRD1, NIBAN1, TCHP, CPA6, PLAGL2, CD247, SLFNL1, IDI2, P2RY8, PRSS8, KLHL31, PTPRD, CCDC15, PARK7, PRKCH, OXR1, DYNLL1, ZDHHC7, MAGEC2, CCNE1, SMIM9, TUBD1, ZNF488, RXRB,
TFRC, MID1, PLEKHB1, CRK, NELFB, STRBP, PFDN4, KCNJ9, CDK9, IL1A, KDM5A, RAD23B, ZSCAN2, CLCNKB, ALS2, ZFP36L2, ATP8A1, SIGLEC5, DNAH5, ISG20L2, FZD3, LIG1, SPEN, ZNF816-ZNF321P, FMNL3,
CD160, STK17A, CLCNKA, CPS1, VSIG1, TAF1C, GPI, OR2C3, FMR1, C10orf53, ZNF689, GRIK2, ZSWIM7, AGGF1, LAT2, CPT1A, ADGRL3, RPAP1, GUCA1B, SPTBN1, GRHL1, ITPR2, ZNF322, NAV3, EPB41L4A,
ODF2L, ZNF587B, TARBP2, NPHS1, PAK3, SPAG6, GSTCD, DIP2C, PLCH2, SBSPON, TNFSF4, CYP4F11, ENTPD8, COPZ1, CCS, POLE, GLYCTK, TRIM35, MRPL45, TMEM140, NCKAP5, EGFR, BMPR2, SPACA7, ALPI,
SHB, LRATD1, NEUROG2, SSTR5, HUNK, WNT1, SLC1A4, SLC22A13, SNX11, TAFA3, ICAM1, FBXO4, ZNF407, CACNB3, CLDN18, GOT2, PROP1, MOV10L1, GAB3, BCL2L15, CD79B, MXRA7, XRRA1, MRS2, COL9A2,
SORT1, ASTN1, RPAIN, CHTOP, INHBE, ZFTRAF1, R3HCC1L, BAHCC1, PISD, CMPK1, CFAP90, MPPED2, DIDO1, TNFRSF1B, MTMR2, YPEL4, SLC28A1, SGF29, SRPK3, NKX2-8, PTGES2, ELN, EGFLAM, PTDSS1, STK25,
LMO4, TELO2, BDKRB2, GUCD1, NFXL1, CD44, RBFA, NAA30, F9, INO80, TMEM170B, IFT56, IQSEC1, SEMA4F, TEX22, RIC3, ACHE, ABTB2, PBX2, SOCS3, DES, ZDHHC9, RTN2, NHERF1, SLC9B1,
PKLR, GGACT, TSKU, LCT, TSPAN18, CYTH1, PNMA3, SHLD2, GFOD2, TRPM2, ITM2B, SLC6A7, BTN3A2, TEX19, DMTN, PLEKHN1, TMEM129, E2F7, CDKN1A, RPL22L1, RHEB, MAD1L1, CPSF7, ZC3H12D, MRPL43,
ARHGEF7, STK40, E4F1, TMEM132E, DAB2, MED1, ZNF512B, CDS2, ARLN, CSMD2, FCRLA, SERTAD4, IMPG2, ZNF341, WNT16, LRRC58, ASPH, VANGL2, CCNJL, LZTR1, MAPKAP1, ST7L, XKR5, KIRREL2, EMID1,
GSKIP, SMARCAD1, HAPLN4, S1PR3, CIITA, SLU7, SFXN2, TBC1D30, SLC7A10, PIGH, EHBP1L1, RFWD3, PML, TTC38, VPS36, SLC24A2, WASHC4, WDR13, CALML3, ZNF623, RPUSD4, HM13, ABLIM1, FOXJ2, SLC6A15,
NBN, LINC02902, WBP4, PLXNA4, IGSF3, CATIP, PDCD2, TKT, CIBAR2, PRUNE2, MTSS1, ATP10D, MARK4, UBE2V1, CAMK2N1, SMG6, ARHGAP31, TMEM235, PAQR5, AMZ1, LOC100506688, AFF1, CYTL1, UPK3A, MYO3B,
UBASH3A, GRAMD4, AIPL1, HMG20B, WRAP73, TAOK2, DNMT3A, AFDN, DLGAP1, MYOD1, LRP1B, SLC2A12, XRCC3, INO80E, PEDS1-UBE2V1, LRRC46, TRAK1, SCARA3, DCAF12L1, COL11A1, CHRNA2, CBX4, MAT2A, GRK6, SRF,
PLA2G4C, MICOS10-NBL1, GPRIN2, MATN1, TTYH2, RIMS1, SGCB, VPS13B, NBL1, RSPO1, HDHD2, MPP1, ACSL1, HES2, BSPRY, C22orf39, LRAT, MUC6, SGSH, MPHOSPH6, PTPMT1, ARFIP2, GALNT10, CDC42EP2, GNAO1,
ARHGAP29, ARAP1, ZNF19, TRAF4, DCLK1, BRIP1, SERTAD1, CYP1A1, ACTRT3, ATMIN, USP2, RIMOC1, RNF157, COL18A1, RXRG, HS3ST3B1, SLC1A7, PLEC, APLN, PPDPFL, GOLM1, TENT5B, PA2G4, LNX2, AK1,
RPL27A, C2CD2, NF2, GALNT13, CD276, VSIR, TSPAN14, APOBEC3F, RPL23A, ADAMTS5, PEDS1, PAIP2B, PSG7, ABLIM2, EMX1, DDC, ASB6, ESRP2, PSG4, DPP3, SPRYD3, GPSM1, SLC6A14, UST, RAP1GAP2,
SLC46A3, TCF19, GRM1, IL10RB, TBCEL, EXOC7, FNDC3B, NUAK1, IPO4, ZFAND1, RS1, CFAP74, ANKZF1, CXCR1, MAN2B2, PSG1, HAND2, PAX8, MGP, PRSS21, REEP6, TWIST1, SETX, KCNMB2, TMEM64,
ZNF395, RUBCNL, SHISAL1, ZNF655, RIN3, CRLS1, RILPL1, PCMTD1, NUDT4, RBM3, DEF8, MMP2, TXNDC16, NXPH1, LAD1, TANGO6, GAS2, BARHL2, PAK5, ADGRB1, CABP7, ATP1B1, MIX23, ZBTB34, MAGOH,
MDGA1, UNC5CL, DDX54, PHLPP2, ACY1, ZNF26, TTC5, KCNE3, SORBS1, MAP3K9, ISY1-RAB43, RAB43, DONSON, ZNF696, ARSB, GRM5, TRAPPC3L, EVI2A, ZNF239, NSMF, BPNT2, LRRFIP1, GPKOW, COX6C, NTSR1,
XG, BSND, NUFIP2, IBA57, BRWD1, LPAR5, SPECC1, GLRX, STAC2, PTGS1, MMP28, PTCHD1, SYTL5, CYB5B, ORC1, AFF3, OVOL1, SDS, IGFBPL1
